microRNA set: TMEM39A
Species: Homo sapiens
Database: miEAA, miRTarBase mature

microRNAs (1):
hsa-let-7a-5p
